GO term: positive regulation of DNA strand elongation
Species: Bos taurus
Database: Gene Ontology annotations
Description: Any process that increases the rate, frequency or extent of DNA strand elongation. DNA strand elongation is the DNA metabolic process in which an existing DNA strand is extended by activities including the addition of nucleotides to the 3' end of the strand.
Identifier: GO:0060383
Parent terms: is a positive regulation of DNA metabolic process; is a regulation of DNA strand elongation
Regulates: positively regulates DNA strand elongation
Aspect: biological process
Evidence codes: IEA electronic annotation

Genes annotated directly (1):
- POT1 (protection of telomeres 1): involved in, IEA
